chr10 126995530 126998560
Mus musculus, miEAA, miRBase Cluster precursor

microRNAs (2):
mmu-mir-546 mmu-mir-26a-2
